Organism: Xenopus laevis
Source: Gene Ontology annotations
Aspect: biological process
Evidence codes: IEA electronic annotation

Genes annotated directly (2):
- sub1.S (SUB1 homolog, transcriptional regulator S homeolog): acts upstream of or within, IEA
- sub1.L (SUB1 homolog, transcriptional regulator L homeolog): acts upstream of or within, IEA

GO term: positive regulation of transcription initiation by RNA polymerase II
Any process that increases the rate, frequency or extent of a process involved in starting transcription from an RNA polymerase II promoter.
Identifier: GO:0060261
Synonyms: positive regulation of transcription initiation from RNA polymerase II promoter
Parent terms: is a positive regulation of transcription by RNA polymerase II; is a regulation of transcription initiation by RNA polymerase II; is a positive regulation of DNA-templated transcription initiation
Regulates: positively regulates transcription initiation at RNA polymerase II promoter
